Organism: Mus musculus
Source: miEAA, miRPathDB WikiPathways mature

microRNAs (20):
mmu-let-7e-5p, mmu-miR-10a-3p, mmu-miR-126a-3p, mmu-miR-133a-3p, mmu-miR-144-3p, mmu-miR-151-5p, mmu-miR-155-5p, mmu-miR-17-3p, mmu-miR-181c-3p, mmu-miR-1968-5p, mmu-miR-1a-3p, mmu-miR-23a-5p, mmu-miR-27a-5p, mmu-miR-29a-3p, mmu-miR-29b-1-5p, mmu-miR-29b-3p, mmu-miR-3090-5p, mmu-miR-346-3p, mmu-miR-96-3p, mmu-miR-99b-5p

microRNA set: Focal Adhesion-PI3K-Akt-mTOR-signaling pathway
